microRNA set: Pink/Parkin Mediated Mitophagy
Species: Homo sapiens
Database: miEAA, miRPathDB Reactome mature

microRNAs (11):
- hsa-miR-106a-5p
- hsa-miR-20a-5p
- hsa-miR-3666
- hsa-miR-615-3p
- hsa-miR-301b-3p
- hsa-miR-6716-5p
- hsa-miR-6730-5p
- hsa-miR-653-5p
- hsa-miR-877-5p
- hsa-miR-488-3p
- hsa-miR-4295
